chrebp
Homo sapiens, Harmonizome dataset GeneRIF Biological Term Annotations

Set type: biological term
Association: gene-biological term associations from literature-supported statements describing functions of genes
Measurement: association by literature curation

Genes (14):
AR, FASN, FLI1, FOXO1, MLX, MLXIPL, PNPLA3, POU2F1, PPARA, PRKAB1, SREBF1, SRI, TXNIP, XPO1
